HP_ACROMESOMELIA
Homo sapiens, MSigDB 2026.2.Hs, Human Phenotype Ontology

Acromesomelia. Small hands and feet. [https://orcid.org/0000-0002-0736-9199, PMID:22286749]

Exact source: HP:0003086

Members (8):
- GDF5 (growth differentiation factor 5)
- KIF15 (kinesin family member 15)
- NGLY1 (N-glycanase 1)
- NPR2 (natriuretic peptide receptor 2)
- PTBP1 (polypyrimidine tract binding protein 1)
- RAC1 (Rac family small GTPase 1)
- SLC6A1 (solute carrier family 6 member 1)
- SLC6A11 (solute carrier family 6 member 11)
